Enchondroma
Homo sapiens, DisGeNET, all sources

UMLS: C1704356
Class: Neoplastic Process

Score 0.3 or more (2):
- IDH1 (isocitrate dehydrogenase (NADP(+)) 1)
- IDH2 (isocitrate dehydrogenase (NADP(+)) 2)

Score 0.1 to 0.3 (7):
ADAR, RNASEH2A, TREX1, SAMHD1, IFIH1, RNASEH2B, RNASEH2C

Score below 0.1, mostly text-mined (32):
PTH1R, TP53, CD6, CDK4, CDKN2A, COL2A1, CTNNB1, HIF1A, JUNB, MATN3, MDM2, MMP9, MMP13, MYC, NFATC2, PIK3CA, PIK3CB, PIK3CD, PIK3CG, PTHLH, PTPN11, SOX9, SST, VEGFA, CCN4,
POSTN, MMRN1, SCAP, PEG10, SMUG1, AMACR, H3P10
